# milk

Organism: Homo sapiens
Source: Harmonizome dataset TISSUES Curated Tissue Protein Expression Evidence Scores
Set type: tissue
Association: protein-tissue associations by integrating evidence from manual literature curation
Measurement: association by literature curation

A fluid secreted by the mammary glands of females for the nourishment of their young; especially: cow's milk used as a food by humans. (BRENDA Tissue and Enzyme Source Ontology, BTO_0000868)

Genes (34):
AZGP1, BTN1A1, C4A, C4B, CD36, CD59, CEL, CHRDL2, CLU, FGG, FOLR1, IGHA2, JCHAIN, KLK12, LALBA, LGALS3BP, LPL, LPO, LRG1, LTF, LYZ, MFGE8, MRC1, MUC4, PIGR,
PIP, PLG, PSAP, SPINT1, SPP1, ST14, TNC, WNT2B, XDH
